Set: renal interstitial fibrosis
Species: Mus musculus (genes given as human orthologs)
Database: Harmonizome dataset MPO Gene-Phenotype Associations
Description: Fibrosis that involves the tubules and interstitial tissue of the kidney. (Human Phenotype Ontology, HP_0005576)
Link: http://www.informatics.jax.org/searches/Phat.cgi?id=MP:0003215
Set type: phenotype
Association: gene-phenotype associations from phenotyping studies of knockout mice
Measurement: association by various assays depending on phenotype

Genes (39):
AGA, AGT, AGTR2, APRT, AQP2, CD151, CD1D, COL4A3, COL4A4, CRIM1, DACT3, DCN, GDNF, GLIS2, GRHPR, HSPA5, KCNN4, KCP, LAMA5, LEP, LGMN, LIN7C, MAS1, MPV17, MYO1E,
NOS3, NPHP3, PDSS2, PKD1, PKHD1, PTGS2, REN, SLC2A9, SMAD3, TRPV5, UMOD, WT1, WWTR1, XDH
